microRNA set: GCUGAGG
Species: Mus musculus
Database: miEAA, miRBase Seed family mature

microRNAs (1):
mmu-miR-6918-5p
